Relations of Homo sapiens SLC44A4 in MSigDB transcription factor motif sets, through Pathway Commons

SLC44A4 has its expression controlled by ATF3; CEBPA; CUX1; ETS2; HNF1A; MAZ; RUNX1; SP1; SPZ1; TCF3.